# OTSSP167

Organism: Homo sapiens
Source: DSigDB
Evidence: kinase inhibitor profiling, LINCS panel

Targets (237):
- VRK2: 9.2% of control activity at 10uM
- RPS6KA2: 7.5% of control activity at 10uM; 7.7% of control activity at 10uM
- HIPK1: 0.5% of control activity at 10uM
- MAP2K3: 1.0% of control activity at 10uM
- SGK2: 1.8% of control activity at 10uM
- PLK1: 0.1% of control activity at 10uM
- PRKD2: 6.4% of control activity at 10uM
- MUSK: 1.0% of control activity at 10uM
- PTK2: 0.4% of control activity at 10uM
- SGK3: 1.1% of control activity at 10uM
- YES1: 1.0% of control activity at 10uM
- IRAK4: 1.2% of control activity at 10uM
- BTK: 7.6% of control activity at 10uM
- LCK: 0.5% of control activity at 10uM
- DCLK3: 0.4% of control activity at 10uM
- TNK2: 1.4% of control activity at 10uM
- MAP3K6: 0.4% of control activity at 10uM
- STK35: 10.0% of control activity at 10uM
- CDKL5 (cyclin dependent kinase like 5): 0.9% of control activity at 10uM
- JAK2: 4.0% of control activity at 10uM
- NTRK1: 0.6% of control activity at 10uM
- AURKB (aurora kinase B): 0.1% of control activity at 10uM
- SRMS (src-related kinase lacking C-terminal regulatory tyrosine and N-terminal myristylation sites): 3.4% of control activity at 10uM
- MAP3K9: 4.2% of control activity at 10uM
- MAP3K14: 15.0% of control activity at 10uM
- FLT3: 5.1% of control activity at 10uM; 2.1% of control activity at 10uM; 1.6% of control activity at 10uM; 2.8% of control activity at 10uM
- CDK9: 7.5% of control activity at 10uM
- ERBB3: 1.3% of control activity at 10uM
- STK25: 12.0% of control activity at 10uM
- PLK4: 0.0% of control activity at 10uM
- STK38L (serine/threonine kinase 38 like): 14.0% of control activity at 10uM
- CDK3: 1.4% of control activity at 10uM
- RET: 0.1% of control activity at 10uM; 0.0% of control activity at 10uM
- PIM2: 2.1% of control activity at 10uM
- CDK19: 0.9% of control activity at 10uM
- CDKL3: 0.2% of control activity at 10uM
- LATS1: 4.6% of control activity at 10uM
- PIK3CG: 0.4% of control activity at 10uM
- DYRK2: 0.4% of control activity at 10uM
- IKBKB: 2.2% of control activity at 10uM
- MAP3K7 (mitogen-activated protein kinase kinase kinase 7): 6.0% of control activity at 10uM
- CDKL2: 4.0% of control activity at 10uM
- STK36: 0.1% of control activity at 10uM
- EPHA5: 1.1% of control activity at 10uM
- CDK16: 0.0% of control activity at 10uM
- CDC42BPG: 1.2% of control activity at 10uM
- LYN: 0.5% of control activity at 10uM
- RPS6KA1: 5.2% of control activity at 10uM
- PIK3CA: 4.7% of control activity at 10uM; 4.0% of control activity at 10uM; 6.0% of control activity at 10uM; 2.2% of control activity at 10uM
- AAK1: 2.3% of control activity at 10uM
- MAP4K5: 13.0% of control activity at 10uM
- CDK11B: 0.6% of control activity at 10uM
- TEC (tec protein tyrosine kinase): 8.2% of control activity at 10uM
- STK17A (serine/threonine kinase 17a): 9.6% of control activity at 10uM
- PLK2: 2.2% of control activity at 10uM
- PRKCE: 3.7% of control activity at 10uM
- CSNK2A1: 0.9% of control activity at 10uM
- EPHB4: 1.4% of control activity at 10uM
- RPS6KA6: 7.2% of control activity at 10uM; 0.1% of control activity at 10uM
- CSNK1G2: 2.2% of control activity at 10uM
- CSNK1D: 9.4% of control activity at 10uM
- MYLK4 (myosin light chain kinase family member 4): 6.8% of control activity at 10uM
- CDKL1: 2.6% of control activity at 10uM
- BLK: 0.7% of control activity at 10uM
- ITK: 0.3% of control activity at 10uM
- SLK: 1.5% of control activity at 10uM
- EPHB1: 0.2% of control activity at 10uM
- DMPK: 7.2% of control activity at 10uM
- MAP2K4: 3.2% of control activity at 10uM
- MAPK7 (mitogen-activated protein kinase 7): 1.4% of control activity at 10uM
- MAP3K2 (mitogen-activated protein kinase kinase kinase 2): 0.3% of control activity at 10uM
- HIPK4: 7.8% of control activity at 10uM
- CDK8: 1.2% of control activity at 10uM
- BMPR1B: 0.1% of control activity at 10uM
- STK26 (serine/threonine kinase 26): 0.4% of control activity at 10uM
- CDK2: 2.8% of control activity at 10uM
- MAP3K3: 1.8% of control activity at 10uM
- SIK1: 1.3% of control activity at 10uM
- HCK: 0.8% of control activity at 10uM
- FGFR1: 4.6% of control activity at 10uM
- COQ8A (coenzyme Q8A): 0.1% of control activity at 10uM
- PRKCI (protein kinase C iota): 15.0% of control activity at 10uM
- MAP2K7: 0.3% of control activity at 10uM
- CDK5: 1.9% of control activity at 10uM
- DDR1: 2.6% of control activity at 10uM
- PRKG1: 5.4% of control activity at 10uM
- MAP3K19: 0.2% of control activity at 10uM
- GRK7: 3.1% of control activity at 10uM
- CSNK1E: 0.2% of control activity at 10uM
- SYK: 3.0% of control activity at 10uM
- ABL2: 0.2% of control activity at 10uM
- MERTK: 1.8% of control activity at 10uM
- ACVR1: 0.7% of control activity at 10uM
- CSF1R: 11.0% of control activity at 10uM; 3.2% of control activity at 10uM
- CSNK1A1L: 1.0% of control activity at 10uM
- MAP4K2: 0.4% of control activity at 10uM
- FER: 1.3% of control activity at 10uM
- TAOK3: 0.2% of control activity at 10uM
- SIK3: 0.8% of control activity at 10uM
- CDK15 (cyclin dependent kinase 15): 1.0% of control activity at 10uM
- CLK4: 3.4% of control activity at 10uM
- CSNK1A1: 2.8% of control activity at 10uM
- ABL1: 0.2% of control activity at 10uM; 12.0% of control activity at 10uM; 15.0% of control activity at 10uM; 5.6% of control activity at 10uM
- ULK2: 0.2% of control activity at 10uM
- PRKCD: 6.3% of control activity at 10uM
- TEK: 5.1% of control activity at 10uM
- FGR (FGR proto-oncogene, Src family tyrosine kinase): 0.8% of control activity at 10uM
- LATS2: 3.2% of control activity at 10uM
- TYK2: 2.4% of control activity at 10uM
- STK10 (serine/threonine kinase 10): 0.1% of control activity at 10uM
- SGK1: 0.0% of control activity at 10uM
- EPHA8: 0.1% of control activity at 10uM
- STK24: 2.3% of control activity at 10uM
- GSK3B: 5.8% of control activity at 10uM
- EPHA1: 0.3% of control activity at 10uM
- LTK: 5.2% of control activity at 10uM
- PIK3C2G: 3.0% of control activity at 10uM
- STK32B: 13.0% of control activity at 10uM
- BRAF: 1.5% of control activity at 10uM; 3.6% of control activity at 10uM
- DSTYK: 1.8% of control activity at 10uM
- NEK10: 14.0% of control activity at 10uM
- FGFR2: 11.0% of control activity at 10uM
- MAP2K5: 0.2% of control activity at 10uM
- TAOK2: 0.3% of control activity at 10uM
- SRPK1: 15.0% of control activity at 10uM
- MKNK2: 2.2% of control activity at 10uM
- SRC: 0.1% of control activity at 10uM
- BMX: 2.6% of control activity at 10uM
- MAP3K20: 3.8% of control activity at 10uM
- MAPKAPK2: 3.6% of control activity at 10uM
- MAP3K5: 1.0% of control activity at 10uM
- NUAK2: 0.4% of control activity at 10uM
- FLT1: 2.2% of control activity at 10uM
- MAP4K3 (mitogen-activated protein kinase kinase kinase kinase 3): 11.0% of control activity at 10uM
- SLC12A7: 1.0% of control activity at 10uM
- AKT2: 1.2% of control activity at 10uM
- MAPK15: 1.5% of control activity at 10uM
- TGFBR2: 0.6% of control activity at 10uM
- PIK3C2B: 2.6% of control activity at 10uM
- ULK1: 3.8% of control activity at 10uM
- PDPK1: 10.0% of control activity at 10uM
- FRK: 2.4% of control activity at 10uM
- PRKG2: 5.1% of control activity at 10uM
- MAPK13: 5.6% of control activity at 10uM
- CSNK2A2: 0.1% of control activity at 10uM
- EGFR: 6.6% of control activity at 10uM; 1.0% of control activity at 10uM; 13.0% of control activity at 10uM; 2.2% of control activity at 10uM
- CDK11A (cyclin dependent kinase 11A): 3.4% of control activity at 10uM
- MAP2K1: 0.1% of control activity at 10uM
- PRKACB: 1.7% of control activity at 10uM
- PRKAA2: 1.4% of control activity at 10uM
- ALK: 4.8% of control activity at 10uM; 6.6% of control activity at 10uM; 8.0% of control activity at 10uM
- CIT: 3.1% of control activity at 10uM
- EPHB3: 6.6% of control activity at 10uM
- PDGFRB (platelet derived growth factor receptor beta): 1.8% of control activity at 10uM
- PRKD1: 6.3% of control activity at 10uM
- EPHB2: 0.0% of control activity at 10uM
- TXK: 1.4% of control activity at 10uM
- HIPK2: 0.3% of control activity at 10uM
- FLT4: 0.0% of control activity at 10uM
- EPHA7: 0.6% of control activity at 10uM
- MAPK10: 0.1% of control activity at 10uM
- PI4KB: 0.3% of control activity at 10uM
- HIPK3: 0.8% of control activity at 10uM
- FES: 1.2% of control activity at 10uM
- GRK1: 0.2% of control activity at 10uM
- RIPK4: 0.1% of control activity at 10uM
- KDR: 0.3% of control activity at 10uM
- JAK1 (Janus kinase 1): 10.0% of control activity at 10uM; 5.9% of control activity at 10uM
- NUAK1: 2.5% of control activity at 10uM
- TLK2: 3.2% of control activity at 10uM
- PRKCH: 3.2% of control activity at 10uM
- RPS6KB1 (ribosomal protein S6 kinase B1): 1.6% of control activity at 10uM
- HUNK: 6.2% of control activity at 10uM
- MAP3K11: 0.6% of control activity at 10uM
- FYN (FYN proto-oncogene, Src family tyrosine kinase): 2.2% of control activity at 10uM
- RPS6KA5: 0.4% of control activity at 10uM
- DYRK1B: 5.8% of control activity at 10uM
- TBK1: 5.0% of control activity at 10uM
- PDGFRA: 0.3% of control activity at 10uM
- EPHB6: 2.8% of control activity at 10uM
- MAP2K2: 0.0% of control activity at 10uM
- CAMKK1: 0.7% of control activity at 10uM
- PRKACA: 0.4% of control activity at 10uM
- ULK3: 0.1% of control activity at 10uM
- STK38 (serine/threonine kinase 38): 4.5% of control activity at 10uM
- EPHA4 (EPH receptor A4): 0.0% of control activity at 10uM
- CAMK2G: 3.0% of control activity at 10uM
- MAP4K1: 5.4% of control activity at 10uM
- STK33: 13.0% of control activity at 10uM
- CDC42BPB: 6.4% of control activity at 10uM
- MARK3: 5.2% of control activity at 10uM
- JAK3: 2.4% of control activity at 10uM
- CDK4: 0.7% of control activity at 10uM; 10.0% of control activity at 10uM
- DYRK1A: 0.0% of control activity at 10uM
- EPHA2: 1.8% of control activity at 10uM
- PAK5: 2.4% of control activity at 10uM
- BMP2K: 3.4% of control activity at 10uM
- MYLK2: 7.4% of control activity at 10uM
- CLK1: 15.0% of control activity at 10uM
- CDK18: 2.7% of control activity at 10uM
- RPS6KA3 (ribosomal protein S6 kinase A3): 3.2% of control activity at 10uM; 0.1% of control activity at 10uM
- TNK1: 3.7% of control activity at 10uM
- MAPK8: 0.1% of control activity at 10uM
- INSR: 8.8% of control activity at 10uM
- CILK1 (ciliogenesis associated kinase 1): 0.5% of control activity at 10uM
- CDK17: 13.0% of control activity at 10uM
- TAOK1: 0.5% of control activity at 10uM
- ROS1: 12.0% of control activity at 10uM
- EPHA6: 1.4% of control activity at 10uM
- MINK1 (misshapen like kinase 1): 1.6% of control activity at 10uM
- PRKAA1: 0.5% of control activity at 10uM
- AKT1: 3.7% of control activity at 10uM
- KIT: 1.2% of control activity at 10uM; 9.2% of control activity at 10uM; 1.0% of control activity at 10uM; 3.6% of control activity at 10uM
- DCLK1 (doublecortin like kinase 1): 4.5% of control activity at 10uM
- ANKK1: 2.3% of control activity at 10uM
- MAPK9 (mitogen-activated protein kinase 9): 0.2% of control activity at 10uM
- MAPKAPK5: 15.0% of control activity at 10uM
- TNNI3K: 9.7% of control activity at 10uM
- MELK: 5.5% of control activity at 10uM
- CDK14: 1.0% of control activity at 10uM
- IRAK1: 3.0% of control activity at 10uM
- AURKA: 0.0% of control activity at 10uM
- RPS6KA4: 1.0% of control activity at 10uM; 0.0% of control activity at 10uM
- NTRK2: 1.8% of control activity at 10uM
- PHKG1: 11.0% of control activity at 10uM
- TNIK: 5.1% of control activity at 10uM
- MYLK: 5.5% of control activity at 10uM
- CSNK1G3: 3.0% of control activity at 10uM
- CAMKK2: 3.5% of control activity at 10uM
- STK4: 3.4% of control activity at 10uM
- BMPR2: 0.8% of control activity at 10uM
- PTK2B: 4.0% of control activity at 10uM
- CDK7: 0.3% of control activity at 10uM
- CHUK: 11.0% of control activity at 10uM
- BUB1: 13.0% of control activity at 10uM
- NTRK3: 0.6% of control activity at 10uM
- CAMK2D: 1.6% of control activity at 10uM
